# Troyer syndrome

Organism: Caenorhabditis elegans
Source: Alliance of Genome Resources disease annotations
Evidence codes: IEA electronic annotation

A hereditary spastic paraplegia that is characterized by spasticity of the leg muscles, progressive muscle weakness, paraplegia, muscle wasting in the hands and feet (distal amyotrophy), small stature, developmental delay, learning disorders, speech difficulties (dysarthria), and mood swings, and has material basis in a mutation of the SPG20 gene.

Associated genes (1):
- spg-20 (Inheritance of peroxisomes protein 1): implicated via orthology, IEA based on SPART (Hsa), Spart (Mmu), spartin (Dme)

Identifier: DOID:0050886
Synonyms: autosomal recessive spastic paraplegia 20; autosomal recessive spastic paraplegia Troyer type; autosomal recessive spastic paraplegia type 20; childhood-onset spastic paraparesis with distal muscle wasting; Cross-McKusick syndrome; hereditary spastic paraplegia 20
Parent terms: is a autosomal recessive disease; is a hereditary spastic paraplegia
